Organism: Danio rerio
Source: Gene Ontology annotations
Aspect: biological process
Evidence codes: IEA electronic annotation; IMP mutant phenotype; ISS sequence or structural similarity

Genes annotated directly (5):
- stmp1 (short transmembrane mitochondrial protein 1): involved in, ISS
- cox7a1 (cytochrome c oxidase subunit 7A1): involved in, IMP PMID:38701784; IEA
- cox7a2b (cytochrome c oxidase subunit 7A2b): involved in, IEA
- cox7a2l (cytochrome c oxidase subunit 7A2 like): involved in, IMP PMID:32496654; IEA
- rab5if (RAB5 interacting factor): involved in, IEA

GO term: mitochondrial respirasome assembly
The aggregation, arrangement and bonding together of respiratory enzyme complexes I, III and IV of the mitochondrial inner membrane to form a large supercomplex.
Identifier: GO:0097250
Synonyms: mitochondrial respiratory chain supercomplex assembly; mitochondrial respiratory supercomplex assembly
Parent terms: is a mitochondrion organization; is a mitochondrial respiratory chain complex assembly
